Relations of Homo sapiens CTNNA1 in MSigDB transcription factor motif sets, through Pathway Commons

CTNNA1 has its expression controlled by MEF2A; POU3F2.